Organism: Mus musculus
Source: RegNetwork

Targets (536):
1110059E24Rik, Abhd13, Acap2, Acsl3, Acsl4, Actr3, Adam23, Adamts1, Adamts5, Adamtsl1, Adgrb3, Adnp, Aftph, Akap6, Akap9, Amer1, Ank1, Ank2, Ankhd1, Ankrd1, Ankrd12, Ankrd13c, Appl1, Arap2, Arhgap6,
Arhgef10l, Arhgef11, Arhgef12, Arhgef7, Arid1b, Arid4a, Arid4b, Arl5a, Asap2, Asxl1, Atad1, Atf2, Atl2, Atp6v1a, Atp8b1, Atrnl1, Axin2, B230219D22Rik, B3galt2, B3glct, BC048403, Bcl11b, Bdnf, Birc3, Bmper,
Bmpr1b, Boc, Bptf, Brd1, Brd3, Btaf1, Btg1, Cab39, Cacna1g, Cadm1, Calcr, Cald1, Calm2, Calu, Camsap2, Carmil1, Cask, Casp8ap2, Ccar1, Ccdc102a, Ccdc169, Ccdc68, Ccser1, Cdh9, Cdkn1c,
Cep350, Cfap20, Cflar, Chmp5, Cks2, Clcn2, Clcn3, Clpx, Cmtm8, Cnbp, Cnksr3, Cnot4, Cnr1, Cntfr, Cntn6, Cops2, Cpeb3, Cramp1, Crebrf, Crk, Csnk2a1, Ctdspl2, Ctla4, Cttnbp2, Cwc22,
Cyp26a1, Dagla, Dapk1, Dazap1, Dbx1, Dcaf10, Dcaf7, Dcun1d3, Dcun1d4, Dcx, Ddx10, Dennd2b, Diaph2, Dip2b, Dkk2, Dkk3, Dleu7, Dmrta2, Dmtf1, Dnajc6, Dph6, Dusp10, Dync1li2, E2f8, Ebag9,
Eda, Edem3, Efnb2, Eif2ak4, Eif4a2, Eif4enif1, Elavl2, Elavl4, Eml6, Eny2, Epb41l1, Epb41l2, Epc1, Epc2, Epha4, Epha7, Esrra, Esrrb, Esrrg, Etaa1, Ets1, Ewsr1, Fam43a, Fam76a, Fam76b,
Far1, Fastkd3, Fbxl14, Fbxo33, Fchsd2, Fgf7, Fgfr2, Fgl2, Fhip1b, Filip1l, Fmr1, Fndc3b, Fosb, Foxf2, Foxj3, Foxo1, Foxp2, Frs2, Fst, Fubp1, Fzd7, Gabpb1, Gabra1, Gabra2, Gata3,
Gcc2, Gfod1, Gid4, Gk, Gm5592, Gm9968, Golim4, Golph3, Gopc, Gpatch8, Gpcpd1, Gpm6b, Gpr183, Gpr22, Grk6, Grsf1, Gsk3b, Gtf2b, Gtf2h1, Gucy1b1, Has2, Hat1, Haus3, Hdac9, Hectd2,
Hecw2, Herc2, Herpud1, Hivep1, Hmgb2, Hmgxb4, Hnrnpm, Hnrnpul2, Hoxa1, Hoxd1, Hoxd3, Hs3st3b1, Igf2bp3, Igfbp1, Il1rap, Ing5, Ino80, Ino80d, Insm1, Iqgap1, Iqsec2, Irf2bp2, Irx5, Itch, Itpr1,
Itsn1, Kat6a, Kcne4, Kctd3, Kdm3a, Kdm7a, Kif13a, Kif21a, Kif23, Kitl, Klf6, Klhl2, Klhl20, Kmt2e, Kmt5b, Kpna3, Lamp2, Lats2, Lcorl, Lemd3, Leprotl1, Lin9, Lrig2, Lrp1b, Lrrc42,
Lrrc71, Lrrk2, Lrrn1, Mab21l1, Mapk10, Marchf1, Marchf6, Mast4, Mat2b, Mbd2, Mbnl1, Mecom, Med13, Mef2a, Mef2c, Mex3a, Mex3c, Mfhas1, Mfsd2a, Mga, Mier3, Mllt3, Mllt6, Mmab, Mob1b,
Mospd1, Mpc1, Ms4a4c, Msi2, Mstn, Mthfs, Myadm, Mycn, Myo9a, Mzt1, Naa20, Nbea, Ndel1, Necap1, Neto1, Neurog2, Nfic, Nfyb, Nkrf, Nodal, Nog, Nova1, Npy6r, Nr1h5, Nr2c2,
Nr2f2, Nr3c2, Nr5a2, Nrf1, Nucks1, Nudt16, Ociad1, Onecut2, Orc1, Osbpl8, Otud4, Pafah1b1, Papola, Pappa, Pcdh17, Pcf11, Pcnx4, Pcsk2, Pdcd10, Pde3a, Pde4dip, Pdgfra, Pdik1l, Pea15a, Peli1,
Pfkfb3, Phf13, Phf6, Phrf1, Pi15, Pias1, Piezo2, Pik3c2a, Pik3ca, Pik3r1, Pik3r4, Pitx2, Pkn2, Plcb1, Plppr4, Plxna2, Pmp22, Ppard, Ppfia1, Ppm1e, Ppp1r2, Ppp3cb, Prickle1, Prkag2, Prpf38b,
Prpf4b, Prss23, Psd3, Ptbp1, Ptbp2, Pten, Ptprd, Pum1, Pum2, Qki, Qrfprl, Rab11fip2, Rab14, Rab2a, Rab34, Rad21, Ralgds, Rap1b, Rap1gap2, Rasa2, Rb1cc1, Rbbp6, Rbbp9, Rbm25, Rbm27,
Rc3h2, Rcn2, Rerg, Rev1, Rfx3, Rheb, Rhebl1, Rictor, Rif1, Rlf, Rmnd5a, Rnf144a, Rnf145, Rnf182, Rnf19b, Rnf214, Rnf220, Rnf34, Rnf38, Robo2, Rock2, Rsbn1, Rsf1, Rtn1, Runx2,
Satb2, Saxo6, Scamp2, Scamp5, Schip1, Scn2a, Secisbp2l, Sephs1, Serpinb1b, Set, Setd2, Sfswap, Sgms1, Shoc2, Sik3, Sim1, Ski, Slc2a12, Slc30a1, Slc32a1, Slc4a4, Slc6a6, Slco3a1, Slitrk6, Smad6,
Sms, Snap25, Snrk, Snrnp48, Snx1, Snx16, Sorcs3, Sox2, Sox21, Sox6, Sox9, Sp2, Sp4, Spag9, Spen, Spock3, Spry1, Sptbn1, Srgap3, Srpk2, Ssbp3, Stam2, Stard13, Strbp, Stx7,
Stxbp5, Supt20, Susd6, Syncrip, Syngr1, Sytl2, Tab2, Tafa2, Taok1, Tasp1, Tbc1d22b, Tbc1d4, Tbr1, Tcf20, Tcf7l2, Tgfbr3, Timm10, Timp3, Tle4, Tm9sf3, Tmem35a, Tmod2, Tmtc2, Tnfrsf21, Tnp1,
Tnrc6c, Tob2, Topbp1, Tshz3, Tspan1, Ttc19, Ttll7, Tubgcp5, Tut4, Ubap2l, Ube2a, Ube2g1, Ube3c, Ubqln2, Ubr3, Ubr5, Ubxn7, Ulk2, Unk, Usp25, Usp32, Usp42, Usp6nl, Utp18, Vcf2,
Vegfa, Vezf1, Vmp1, Vps26a, Vti1a, Wasl, Wiz, Wnt3, Wrnip1, Xiap, Xkr6, Xpo7, Xrn2, Ythdc2, Ythdf3, Yy1, Zbtb10, Zbtb2, Zbtb7a, Zc3h4, Zdhhc17, Zfand6, Zfp148, Zfp281, Zfp292,
Zfp521, Zfp592, Zfp608, Zfp652, Zfp704, Zfp827, Zfp872, Zfx, Zic1, Zmym3, Znrf3

Regulator: mmu-miR-467b-3p
